Organism: Homo sapiens
Source: Harmonizome dataset HMDB Metabolites of Enzymes
Set type: metabolite
Association: protein-metabolite associations by manual literature curation
Measurement: association by literature curation

Genes (34):
DGAT1, APOA4, APOB, MOGAT3, LIPE, APOC3, P4HB, MTTP, LIPA, CD36, LIPC, CPT1A, CPT2, PNLIPRP2, CES1, CETP, CEL, CPT1B, MGLL, LIPF, APOA5, APOA1, SLC27A1, MOGAT1, PNPLA4,
PNLIPRP1, PLB1, PNLIP, APOE, DGAT2, LPL, MOGAT2, PNPLA3, LIPG

Set: TG(22:5(4Z,7Z,10Z,13Z,16Z)/14:1(9Z)/18:3(9Z,12Z,15Z))
Link: http://www.hmdb.ca/metabolites/HMDB54966
